GO term: circadian rhythm
Species: Caenorhabditis elegans
Database: Gene Ontology annotations
Description: Any biological process in an organism that recurs with a regularity of approximately 24 hours.
Identifier: GO:0007623
Synonyms: circadian process
Parent terms: is a rhythmic process
Child terms with annotated genes: circadian behavior (3)
Aspect: biological process
Evidence codes: IBA biological aspect of ancestor

Genes annotated directly: involved in, IBA (4):
C05E11.6, ZC168.2, atf-2, Y53G8AL.4

Further genes annotated to more specific terms (3):
pdf-2 hpo-9 pdf-1
